# NONHSAG013185

Organism: Homo sapiens
Source: miEAA, NPInter mature

microRNAs (3):
- hsa-miR-186-3p
- hsa-miR-409-5p
- hsa-miR-9-5p
